Set: LU-99A
Species: Homo sapiens
Database: Harmonizome dataset GDSC Cell Line Gene Expression Profiles
Set type: cell line
Association: gene-cell line associations by differential expression of gene across cell lines
Measurement: gene expression by microarray

High expression (154):
PXN, DENR, DIABLO, RASSF8, IFIT5, FEZ2, RIGI, PSMD9, INVS, SBNO1, OASL, ASB1, TRIM21, CAPRIN2, CLIP1, ZCCHC8, TTC1, ESM1, GABBR1, PITRM1, ANAPC5, SNRNP35, RNF10, RAB35, NDUFS4,
DYNC2LI1, HRK, IL13RA2, INTS8, SLC20A1, PAPPA2, FKBP15, VPS37B, NOSIP, HMGA1, TSG101, PLA2G4C, GSPT2, HSPA4, SENP6, IFIT1, TP53BP1, HERC5, RTN4, MTMR11, EIF2B1, IRF7, MRPS10, TIE1, SIRT5,
ARHGAP24, ATP6V0A2, FGF5, EDF1, P2RX4, SDCCAG8, NCOR2, USP18, NTSR1, MMP1, MRPS30, WIPI2, HIP1R, SMURF2, THBD, KRT34, MRPS28, WDR37, ADAMTS6, TMEM41B, ZRSR2P1, PPP1R15A, MTG1, ADARB1, PPP1R11,
VPS26A, TRIM68, RBCK1, OAS3, DNMBP, BRD8, PTGDS, RPP38, RNF34, OAS1, IRF9, IMPA1, MED13L, INPP5A, FOXD1, ERGIC2, CCDC92, GCN1, FGF2, CYTH2, ANKHD1, IAPP, CAMKK2, MGMT, TERF1,
CCT4, NSMAF, TUBGCP2, NME5, WBP2, GTPBP2, ELOC, YARS2, CSF3, COQ6, ENY2, NOL7, EHD4, IFIT3, IFI44L, FOSL1, KIN, TEX10, ATG7, AARS1, ARL6IP4, DYNLL1, MX1, GDI2, NEDD4,
LHX1, PUF60, ABRAXAS2, RIOK2, HSPA9, ATR, BAG6, SPANXC, DNAAF11, CEP170, BTAF1, CCDC91, CTNNA1, SIRT6, GTPBP4, MCL1, CDCP1, ARHGEF2, PPP1R26, SQSTM1, IPO7, PLSCR1, UBE2B, ITGAX, ECPAS,
KDR, SP100, IFI44, PDGFA

Low expression (199):
GTF2I, NDUFB2, ZNF3, ATP5MF, YLPM1, DTX2P1-UPK3BP1-PMS2P11, HILPDA, TRIM24, UQCRC2, FASTK, PDIA4, PDAP1, DNAJB9, PAXIP1, HMGN5, OR7E37P, POLR2J, ABCF2, PRELP, RFC2, PHOX2A, AKAP9, PHTF2, IRS4, PMS2P3,
WAS, MYO1F, SPCS2, ZNF480, GUSB, MS4A1, H2BC13, GP6, RUNX1T1, MAPK10, TMEM92, LMO7, BUD31, CASD1, AJAP1, MKRN1, ATP2A1, CLPS, FCER1G, TGM4, LUC7L2, NEBL, MAP3K8, ADGRG2, GPR85,
GNB2, SND1, PMS2P2, ZKSCAN5, PLA2G7, RMI1, MDH2, CEACAM7, EPS8L3, BUD23, COX6A2, NUP107, COPS6, SYT12, GCM1, SRPK2, SLC8A1, DDT, ZNHIT1, CIAO3, SCRN3, PMEPA1, PMS2P1, NPY6RP, MRPS33,
ZNF668, LRRC17, KRIT1, CD79A, ITK, INSR, APOLD1, SLC4A5, JMJD4, TBL2, GAB1, CDKN2A, UBE3C, ELAPOR1, GRTP1, AMBP, HTR6, RAB11B, EEF1G, PRF1, ZNF117, PRKACG, CAMK2D, DGKQ, MYCN,
MRPS34, CRCP, CDK5, ITGA9, IFNA2, POLR2J2, TMEM80, RHEB, TNFAIP6, GLRX5, PYHIN1, NDUFA5, POU3F4, HOXA10, ZBTB6, FMO3, CLDN11, UTRN, INSIG1, SLC17A6, AOAH, ATP6AP1, SAG, PRSS8, APEX2,
HOOK2, HADH, CCL22, ATP6V1A, UPK1B, OVOL1, TFF3, NCALD, DSG3, BPNT1, GZMK, ARRB2, TFRC, ORC5, VIP, DNAJA4, KCNMB1, CCK, WNT16, SOSTDC1, ATP1B2, CLXN, VTCN1, ADCK2, TMPRSS5,
CACNG1, MEPCE, RBM48, EMD, ING3, NEUROD4, MMP3, BCL7B, CHRNA1, USP2, CASP2, KCNJ12, BET1, GJA4, GPD1, FAM3C, SLC22A2, TRRAP, S100A1, PCDH11X, SLC13A3, GPR75, SLC25A10, HIF3A, CRYGD,
PHF14, OR2H2, RBBP4, ATPAF2, HS2ST1, NTRK2, CX3CL1, BCL2L10, ATP6V1F, CR1, THRAP3, MYOZ3, COL5A3, MRS2, IGLL1, CAPZA2, TNFRSF13B, KLK10, UBE2A, SOD3, FIS1, COL26A1, GET1, PPARA
